Organism: Rattus norvegicus
Source: Gene Ontology annotations
Aspect: molecular function
Evidence codes: IEA electronic annotation; ISO sequence orthology

Genes annotated directly (1):
- Echs1 (enoyl-CoA hydratase, short chain 1): enables, IEA; ISO

GO term: 3-hydroxypropionyl-CoA dehydratase activity
Catalysis of the reaction: 3-hydroxypropionyl-CoA = acryloyl-CoA + H2O.
Identifier: GO:0043956
Synonyms: 3-hydroxy propionyl-CoA dehydratase activity
Parent terms: is a enoyl-CoA hydratase activity
